Organism: Homo sapiens
Source: DSigDB
Evidence: text mining of abstracts

Genes named with it (3):
- APRT (adenine phosphoribosyltransferase): PMID 23395662, 22200665, 20364293, 21221938, 22961847
- ATP8A2 (ATPase phospholipid transporting 8A2): PMID 23284672, 20306167, 21795809, 20300197, 23257075, 22200665
- PYGB (glycogen phosphorylase B): PMID 23631123, 24610710, 20208178, 21888377, 22805847, 22378944

Compound: glucose 1-phosphate
